# compact myelin

Organism: Mus musculus
Source: Gene Ontology annotations
Aspect: cellular component
Evidence codes: IBA biological aspect of ancestor; IDA direct assay; IEA electronic annotation; ISO sequence orthology

The portion of the myelin sheath in which layers of cell membrane are tightly juxtaposed, completely excluding cytoplasm. The juxtaposed cytoplasmic surfaces form the major dense line, while the juxtaposed extracellular surfaces form the interperiod line visible in electron micrographs.

Genes annotated directly (6):
- Cd59a (CD59a antigen): located in, ISO
- Cd59b (CD59b antigen): located in, ISO
- Mag (myelin-associated glycoprotein): located in, IEA; ISO
- Mbp (myelin basic protein): is active in, IBA | located in, IDA PMID:12718855; ISO
- Pllp (plasma membrane proteolipid): located in, ISO
- Pmp22 (peripheral myelin protein 22): located in, IDA PMID:11114256; IDA PMID:29315582; ISO; IEA

Further genes annotated to more specific terms (16):
- Akr1b1 (aldo-keto reductase family 1 member B)
- Anxa2 (annexin A2)
- Cdh1 (cadherin 1)
- Cldn19 (claudin 19)
- Cldn5 (claudin 5)
- Jam3 (junction adhesion molecule 3)
- Mal (myelin and lymphocyte protein, T cell differentiation protein)
- Marveld2 (MARVEL (membrane-associating) domain containing 2)
- Mpdz (multiple PDZ domain crumbs cell polarity complex component)
- Myoc (myocilin)
- Ncmap (noncompact myelin associated protein)
- Pals1 (protein associated with LIN7 1, MAGUK family member)
- Pard3 (par-3 family cell polarity regulator)
- Prkci (protein kinase C, iota)
- Pten (phosphatase and tensin homolog)
- Sirt2 (sirtuin 2)

Identifier: GO:0043218
Parent terms: is a cellular anatomical structure; part of myelin sheath
Child terms with annotated genes: Schmidt-Lanterman incisure (17)
